Organism: Homo sapiens
Source: Harmonizome dataset Pathway Commons Protein-Protein Interactions
Set type: interacting protein
Association: protein-protein associations from low-throughput or high-throughput protein-protein interaction data
Measurement: association by data aggregation

Genes (26):
- ACAD11 (acyl-CoA dehydrogenase family member 11)
- ACAT1 (acetyl-CoA acetyltransferase 1)
- ACOT8 (acyl-CoA thioesterase 8)
- ACOX1 (acyl-CoA oxidase 1)
- AGPS (alkylglycerone phosphate synthase)
- CAT (catalase)
- DECR2 (2,4-dienoyl-CoA reductase 2)
- DHRS4 (dehydrogenase/reductase 4)
- ECH1 (enoyl-CoA hydratase 1)
- ECI2 (enoyl-CoA delta isomerase 2)
- EHHADH (enoyl-CoA hydratase and 3-hydroxyacyl CoA dehydrogenase)
- GNPAT (glyceronephosphate O-acyltransferase)
- GSTK1 (glutathione S-transferase kappa 1)
- HACL1 (2-hydroxyacyl-CoA lyase 1)
- HSDL2 (hydroxysteroid dehydrogenase like 2)
- KDM1A (lysine demethylase 1A)
- LONP2 (lon peptidase 2, peroxisomal)
- NUDC (nuclear distribution C, dynein complex regulator)
- PEX13 (peroxisomal biogenesis factor 13)
- PEX14 (peroxisomal biogenesis factor 14)
- PEX5 (peroxisomal biogenesis factor 5)
- PHYH (phytanoyl-CoA 2-hydroxylase)
- PRMT6 (protein arginine methyltransferase 6)
- PTGR3 (prostaglandin reductase 3)
- TYSND1 (trypsin like peroxisomal matrix peptidase 1)
- UBC (ubiquitin C)

Gene set: PEX7
peroxisomal biogenesis factor 7. This gene encodes the cytosolic receptor for the set of peroxisomal matrix enzymes targeted to the organelle by the peroxisome targeting signal 2 (PTS2). Defects in this gene cause peroxisome biogenesis disorders (PBDs), which are characterized by multiple defects in peroxisome function. There are at least 14 complementation groups for PBDs, with more than one phenotype being observed in cases falling into particular complementation groups. Although the clinical features of PBD patients vary, cells from all PBD patients exhibit a defect in the import of one or more classes of peroxisomal matrix proteins into the organelle. Defects in this gene have been associated with PBD complementation group 11 (PBD-CG11) disorders, rhizomelic chondrodysplasia punctata type 1 (RCDP1), and Refsum disease (RD). [provided by RefSeq, Oct 2008] (NCBI Entrez Gene Database, 5191)
Link: http://www.ncbi.nlm.nih.gov/gene/5191
